TBX18 (T-box transcription factor 18)
Homo sapiens, ChEA3 tissue library, muscle

Content: genes co-expressed with the factor in samples of this tissue

Co-expressed genes (300):
TRANK1, LRP2, NFATC4, BNC1, KLK5, MTMR11, STAT6, CACNB3, GOLPH3, TSPAN5, ATP8B2, RECK, NMBR, PTPRA, WNT2B, TWSG1, MMP2, SLC2A10, RALGPS2, ITLN1, GPX8, WDR19, KIRREL1, SNX33, ADGRA2,
FGFR1, PRSS12, TWIST2, VAT1, DZIP1, NR2F1, RSPO1, GPNMB, C1RL, TBC1D2B, BDKRB2, SNX9, EMILIN1, MOXD1, TIMP2, MYO1D, RAB34, PIANP, UNC119B, MFAP4, ARHGEF5, ABHD17C, EHBP1, TMEM248, FAM107B,
NUMBL, MAPK10, MAP3K12, LPIN2, C1S, RYK, SDCBP, HEXB, CTSK, LAYN, PTK7, TCTN3, ABL1, CLIP3, TCF21, C14orf132, PLPP3, CTSA, AKAP12, IFT80, BASP1, C1R, PLEKHO2, MAN2B1, CYBRD1,
MPZL1, LPAR1, GNG12, SH3PXD2B, SPTLC1, LAMB1, SSH3, OLFML1, RP11-579D7.8, MEIS3, ADH5, ARHGEF34P, RDH10, CBLN3, PLD2, ARHGEF10, CRTAP, LSAMP, NEK6, MARCKS, C6orf120, TRAM1, KDSR, SEPTIN2, B3GNT9,
RAB5C, ARF3, ADM, HGSNAT, TBC1D5, DCTD, TTC8, GLMP, FAM86GP, AP3S1, NECAP2, PDCD4, FOXF2, CAPN5, PGRMC1, GPR176, NPHS1, NFE2L2, NCAM2, RP5-1024G6.9, PLXNB1, MXRA8, PPM1M, MRGPRF, TMEM35A,
EXT1, F2RL2, KIAA0753, TULP3, RRAGC, IL1R1, CNOT12, RAB13, CREBL2, PCDHGA12, GPR161, RARG, TRIQK, DIPK1A, SLC29A3, SCPEP1, LTBP4, DOCK1, ARHGEF35, SLC17A5, CORO1B, PERP, CXCL12, NYNRIN, TRAF7,
FMOD, MBTPS1, PLTP, ARHGAP20, PCOLCE, CFI, BMP4, SPRING1, ADAM33, OSR2, FEZ1, MARVELD1, KIF3C, UNC45A, RNF24, SGCE, MEIS3P1, FUCA2, BNIP3L, S1PR2, PABPC1P4, PCDH18, GDF10, RAB8B, APPL2,
TRERF1, GLT8D1, PODN, GREM1, PCDHGC3, LL0XNC01-240C2.1, TCFL5, SPATA18, SLC25A43, STEAP1, CDC14B, TRIP6, NADK, CD164, TPST1, PSMD5, CPT1C, CLMP, ACKR4, CABLES1, ADAMTS8, ABR, AC098614.2, IGSF10, GNA12,
LAMP1, CLDN23, QSOX1, ROR2, CAMK2N1, CTTN, PXK, PABPC1, SMIM15, GRN, ERMAP, LRP10, GRK5, DDB2, HSD17B11, EPS8L2, IGFBP4, BICC1, FBXO17, UBE2Z, STK36, SSTR3, KCND1, LRRN4CL, ARL4C,
LXN, STX5, NKX6-1, SEPTIN8, CNN2, MTHFD1L, SMARCA1, G6PD, SEC61A1, NTN1, CD81, ARAP1, LGALS3, WLS, ANKS6, PRTFDC1, RETREG2, CALHM2, DAP, VPS41, OCRL, BACE1, MAN2B2, CDC50A, SCRN1,
RP11-848P1.7, AK8, PLPP6, NIPAL2, WASHC2A, NHSL3, CHD3, KANK2, CTSO, F2R, RBM15B, TRIOBP, LTBR, PKHD1L1, DOCK7, SEPTIN7, PCDHGB5, FBLN5, SEPTIN10, SCARA3, IFT140, SHISA5, TMEM98, GNL1, MAPK7,
HTR7P1, TXLNA, GLT8D2, TPP1, CLSTN1, HPS1, RARRES1, ZSCAN12P1, ARCN1, TMEM119, SPRR2F, CDK14, GPSM1, OSR1, RAB1A, CYBC1, ATP5PBP5, GNS, PRRT1, SND1, CDC25B, FBXW8, KIF3B, CCDC80, FSTL1
